Organism: Homo sapiens
Source: DGIdb

Targets (7):
- TG (thyroglobulin): NCI
- RBL1 (RB transcriptional corepressor like 1): NCI
- CD5 (CD5 molecule): NCI
- PMEL (premelanosome protein): NCI
- RARA (retinoic acid receptor alpha): NCI
- MUC1 (mucin 1, cell surface associated): NCI
- HRAS (HRas proto-oncogene, GTPase): NCI

Compound: HEXAMETHYLENE BISACETAMIDE
